Organism: Homo sapiens
Source: ChEA3 tissue library, hematopoietic
Content: genes co-expressed with the factor in samples of this tissue

Co-expressed genes (300):
DGKQ, TRBV5-6, DNAAF9, ALG1L11P, AC009238.6, BECN1, RPS17P13, DIRC3, TRBJ1-1, PSMC1P11, DUSP2, RP11-606P2.1, CASKIN2, SMKR1, RP11-144O23.22, SYCP2L, CCL4, TNF, CTD-2021A8.3, ACSL4, TNFSF14, XCL2, ZDHHC11B, TCEAL1, MEX3D,
GZMH, RP11-618P13.1, REEP6, MYCL, SNCG, GBX2, FOXD3, DDN, TRBJ2-4, CYP4F12, SCAND1, GLT6D1, SRPK1, GM2AP1, CSAG1, RPL7L1P11, TMEM247, MAGEA6, GAGE1, OR11H1, RAC3, VCX, MAGEB2, YWHAQ, MAGEA3,
PAGE5, BCL2L12, NOTUM, RANBP1, RHOXF2, COLGALT2, OPLAH, HYAL6P, YDJC, MAGEA9B, CCNO, LONP1, KISS1R, MAGEB1, TRBJ2-3, PAGE1, VARS1, TMUB1, OR7E31P, TNNI3, C16orf78, AC092664.1, MAGEA2, SYNGR3, FOXL2,
SPATC1L, FMR1NB, GAGE2A, MAGEA12, DSCR8, ACMSD, MAGEA2B, VENTXP3, NACAP2, RP11-805F19.4, TMEM54, TRBC1, RP11-622O11.5, CCDC116, TICRR, CBS, ECI1, DLX1, RAP1A, PYCR1, GPR108, SLC9A1, OAF, DUSP13B, GRIN2D,
SOHLH1, PKP3, CTD-2134P3.2, CATSPERZ, UBE2S, CYP2E1, CHAC1, HMGA1P1, ABCA3, RPS3AP24, FOXO3, RP13-77O11.8, SSX15P, PAK5, AP1S1, ITPKA, GNG5B, NMU, CT55, RFPL4B, XXBAC-BPG13B8.11, TOP3A, FGF21, CSAG3, LTA,
LINGO1, PFDN6, PPDPFL, AC006538.4, XAGE1B, HAPLN2, CLDN18, RP4-613B23.5, MAGEC1, PPIH, HNMT, ASIC3, TRAP1, DNM1P51, GJD3, GAGE12J, KRT12, ASNS, XAGE1A, CFAP95, SEPTIN5, FDXR, CYC1, HBE1, PSMC1P1,
PRELID1, CTC-360G5.8, CUX1, AC012512.1, SDF2L1, HBZ, IGF1R, SLC4A2, SLC25A1, GAGE12F, GAGE12G, IMPDH1P4, LEMD3, GAL, CBX3P8, XAGE3, LINC01556, STX8, MAGEA9, RP11-163E9.1, ALG1L13P, PRAME, LSM4, RP11-215A19.2, CCDC106,
NOC2L, TCF20, MAGEA1, ERICH2, DDIT4, P2RX2, DSCR4, ASNSP1, PODXL2, C19orf81, EFCAB14P1, CD164L2, KLK13, HEPH, KLF17, UNC5A, PGA4, SPRR2D, JAG2, MYL6P3, MRPL41, CDC45, ATF5, DOCK11P1, CCDC91,
ATAD3A, STAR, PSAT1, YIF1B, BOP1, COX6B1, SESN2, TNNT1, CT47A10, CT47A2, CT47A3, CT47A4, CT47A5, CT47A8, CT47A9, ASPNAT, GOLGA2P7, UBE2SP2, PES1P1, SLC26A10P, CELSR2, SLC25A24P1, FAM178B, MDK, CLP1,
HMX3, UQCRH, GAGE2E, AMH, IRAK1, RP11-467L13.4, RP11-213G2.1, UBE2SP1, HOXB9, DVL1, KLHL17, SSX1, KLK1, HMGA1, CLIC1, CSPG5, FXYD1, VCX3A, VENTXP5, MIMS3P, IFFO1, STARD3, ALDH1A2, GCH1, OXTR,
DBF4, RP11-357K9.2, TBL3, MAGEB16, ISOC2, ARHGAP39, NRN1L, RP11-555K2.1, AARS1, ROR2, RP11-259P15.3, SLC25A10, PYCR3, TUBA3C, SIX5, RP11-86K22.1, CBARP, AC004556.1, CPED1, RP11-702C7.1, DHX9, PPFIA3, MTSS2, AC009133.22, CTXN1,
RAP2CP1, HJV, ART5, GZMA, CIMAP1D, MYBL1, PRDM9, OR4G1P, SPDYC, CBX8, FLNC, NAA11, AP2A1, UBE2M, PACSIN3, PSMC1P10, ATP5MF, POLR3A, KIF2C, PCED1B, RP11-408A13.2, DUSP9, RPL23AP24, TRIB3, GSTM3P1

Transcription factor: ISL2 (ISL LIM homeobox 2)
